Organism: Canis lupus familiaris
Source: Gene Ontology annotations
Aspect: biological process
Evidence codes: IEA electronic annotation

Genes annotated directly (2):
- SKI (SKI proto-oncogene): involved in, IEA
- SORT1 (sortilin 1): involved in, IEA

Further genes annotated to more specific terms (24):
MYOD1 ADGRB3 MYMK DOCK1 PLEC KLHL40 MYMX SIX4 DOCK5 LMOD3 CD9 CAR1 FER1L5 MYORG NPHS1 PTGFRN ANHX RYR1 CAV2 SIX1 SELENON ADAMTS5 TMEM182 DOCK2

GO term: myotube differentiation
The process in which a relatively unspecialized cell acquires specialized features of a myotube cell. Myotube differentiation starts with myoblast fusion and the appearance of specific cell markers (this is the cell development step). Then individual myotubes can fuse to form bigger myotubes and start to contract. Myotubes are multinucleated cells that are formed when proliferating myoblasts exit the cell cycle, differentiate and fuse.
Identifier: GO:0014902
Parent terms: is a striated muscle cell differentiation
Child terms with annotated genes: myoblast fusion (12); myotube cell development (11); myotube differentiation involved in skeletal muscle regeneration (4); skeletal muscle fiber differentiation (1)
